Organism: Homo sapiens
Source: Probes & Drugs

Targets (4):
- SLC6A3 (solute carrier family 6 member 3): cellular pActivity 6.12
- SLC6A2 (solute carrier family 6 member 2): cellular pActivity 7.6
- SLC6A4 (solute carrier family 6 member 4): cellular pActivity 6.7
- HTR1A (5-hydroxytryptamine receptor 1A): cellular pActivity 7.12

Compound: PD181583
